Organism: Danio rerio
Source: Alliance of Genome Resources disease annotations
Evidence codes: IEA electronic annotation

Associated genes (23):
- cdkn2 (cyclin dependent kinase inhibitor 2): implicated via orthology, IEA based on CDKN2B (Hsa)
- f3a (coagulation factor III, tissue factor a): marker via orthology, IEA based on F3 (Hsa)
- f3b (coagulation factor III, tissue factor b): marker via orthology, IEA based on F3 (Hsa)
- gstt1a (glutathione S-transferase theta 1a): implicated via orthology, IEA based on GSTT1 (Hsa)
- gstt1b (glutathione S-transferase theta 1b): implicated via orthology, IEA based on GSTT1 (Hsa)
- kmt2e (lysine methyltransferase 2E): marker via orthology, IEA based on KMT2E (Hsa)
- meis1a (Meis homeobox 1 a): implicated via orthology, IEA based on CUP9 (Sce)
- meis1b (Meis homeobox 1 b): implicated via orthology, IEA based on CUP9 (Sce)
- meis2a (Meis homeobox 2a): implicated via orthology, IEA based on CUP9 (Sce)
- meis3 (myeloid ecotropic viral integration site 3): implicated via orthology, IEA based on CUP9 (Sce)
- myca (MYC proto-oncogene, bHLH transcription factor a): marker via orthology, IEA based on MYC (Hsa) | implicated via orthology, IEA based on MYC (Hsa)
- mycb (MYC proto-oncogene, bHLH transcription factor b): implicated via orthology, IEA based on MYC (Hsa) | marker via orthology, IEA based on MYC (Hsa)
- ncam1a (neural cell adhesion molecule 1a): marker via orthology, IEA based on NCAM1 (Hsa)
- ncam1b (neural cell adhesion molecule 1b): marker via orthology, IEA based on NCAM1 (Hsa)
- pknox1.1 (pbx/knotted 1 homeobox 1.1): implicated via orthology, IEA based on CUP9 (Sce)
- pknox1.2 (pbx/knotted 1 homeobox 1.2): implicated via orthology, IEA based on CUP9 (Sce)
- pknox2 (pbx/knotted 1 homeobox 2): implicated via orthology, IEA based on CUP9 (Sce)
- plat (plasminogen activator, tissue): marker via orthology, IEA based on PLAT (Hsa)
- raraa (retinoic acid receptor, alpha a): implicated via orthology, IEA based on RARA (Hsa)
- rarab (retinoic acid receptor, alpha b): implicated via orthology, IEA based on RARA (Hsa)
- senp7b (SUMO specific peptidase 7b): implicated via orthology, IEA based on ULP2 (Sce)
- zbtb16a (zinc finger and BTB domain containing 16a): implicated via orthology, IEA based on ZBTB16 (Hsa)
- zbtb16b (zinc finger and BTB domain containing 16b): implicated via orthology, IEA based on ZBTB16 (Hsa)

Disease: acute promyelocytic leukemia
An acute myeloid leukemia characterized by accumulation of promyelocytes in the bone marrow and by a translocation between chromosomes 15 and 17.
Identifier: DOID:0060318
Synonyms: acute myeloblastic leukaemia type 3; acute myeloblastic leukemia type 3; acute myeloid leukaemia M3; acute myeloid leukemia, M3; acute promyelocytic leukaemia; acute promyelocytic leukemias
Parent terms: is a acute myeloid leukemia
